Organism: Homo sapiens
Source: DSigDB
Evidence: kinase inhibitor profiling, GSK panel

Targets (5):
- PIM1 (Pim-1 proto-oncogene, serine/threonine kinase): 12.97% of control activity at 1uM
- PRKCH (protein kinase C eta): 6.36% of control activity at 1uM
- ROCK1 (Rho associated coiled-coil containing protein kinase 1): 8.42% of control activity at 1uM
- ROCK2 (Rho associated coiled-coil containing protein kinase 2): 9.59% of control activity at 1uM
- RPS6KA1 (ribosomal protein S6 kinase A1): 11.68% of control activity at 1uM

Compound: GW876790X
